PMC5527948 F1
Homo sapiens, Enrichr library PFOCR Pathways 2023

Study: PMC5527948
Set type: genes read from a pathway figure of a published paper
Resource: https://pfocr.wikipathways.org/

Genes (13):
- BIN1 (bridging integrator 1)
- CITED2 (Cbp/p300 interacting transactivator with ED-rich tail 2)
- DAB2 (DAB adaptor protein 2)
- ELK1 (ETS transcription factor ELK1)
- ELL (elongation factor for RNA polymerase II)
- EPS15 (epidermal growth factor receptor pathway substrate 15)
- HIP1 (huntingtin interacting protein 1)
- NUMB (NUMB endocytic adaptor protein)
- SMARCA4 (SWI/SNF related BAF chromatin remodeling complex subunit ATPase 4)
- SNX1 (sorting nexin 1)
- SSRP1 (structure specific recognition protein 1)
- TSG101 (tumor susceptibility 101)
- VPS37A (VPS37A subunit of ESCRT-I)
